Organism: Canis lupus familiaris
Source: Gene Ontology annotations
Aspect: biological process
Evidence codes: IBA biological aspect of ancestor; IEA electronic annotation

Genes annotated directly (2):
- GOT1 (glutamic-oxaloacetic transaminase 1): involved in, IBA; IEA
- ASPA (aspartoacylase): involved in, IEA

GO term: L-aspartate biosynthetic process
The chemical reactions and pathways resulting in the formation of aspartate, the anion derived from aspartic acid, 2-aminobutanedioic acid.
Identifier: GO:0006532
Synonyms: aspartate anabolism; aspartate biosynthesis; aspartate formation; aspartate synthesis
Parent terms: is a aspartate metabolic process; is a aspartate family amino acid biosynthetic process; is a dicarboxylic acid biosynthetic process
